Microvillus Inclusion Disease
Homo sapiens, Harmonizome dataset DisGeNET Gene-Disease Associations

Link: https://www.disgenet.org/browser/0/1/0/C0341306
Set type: disease
Association: gene-disease associations curated from genetic association studies
Measurement: genetic association by data aggregation from genome-wide association and other genetic association studies

Genes (18):
PDK1 ACTB STX3 FHL5 ABCB11 RAB11A VWF SLC26A3 STXBP2 CDC42 AICDA RAB8A CFTR SLC9A3 EZR AQP7 MYO5B IMMT
